# wing disc pattern formation (GO:0035222)

Organism: Drosophila melanogaster
Source: FlyEnrichr library GO Biological Process 2018
Set type: genes annotated to a Gene Ontology biological process

Genes (75):
Nipped-A, Mpcp2, CG14073, smo, CG1943, drpr, N, lilli, tara, ds, Rab7, Su(H), Egfr, cbt, CG8149, Notum, Dr, gbb, CG8405, nmd, sbb, ihog, Pcif1, chm, Hs3st-B,
Ada2b, ci, hh, Slh, nmo, Sulf1, nab, mts, MFS14, 14-3-3epsilon, Mrp4, Cow, capt, nuf, cic, vg, boi, gammaSnap1, tsh, AnxB9, sno, Psn, E(spl)mgamma-HLH, Delta, inv,
shn, tkv, skd, fng, Su(Tpl), CG8369, ap, dpp, nito, Su(dx), bi, dally, osa, en, dlp, Mad, CG4477, CG5890, peb, pnt, sax, dom, H, spen, ptc
